# MARK1 (microtubule affinity regulating kinase 1)

Organism: Homo sapiens
Source: KEA3, Cheng.PPI library
Content: binding partners compiled by Cheng and colleagues

Interacting proteins (10):
YWHAH, YWHAZ, MAP4, MAPT, MAP2, SFN, GJA5, TAOK1, YWHAG, USP21
